Organism: Mus musculus
Source: UniBind robust binding sites (part 2 of 4)
Method: ChIP-seq peaks with a well-placed motif match, within 1000 bases of a transcription start site; from most of the collection's experiments

Genes with a site, most supported first, continued:
Slamf6, Ncstn, Copa, Pea15a, Pigm, Gm7804, Igsf9, Tagln2, Dusp23, Mndal, Ifi203, Cep170, Gm15423, Akt3, Cox20, ENSMUSG00000086350, Tfb2m, Cnst, Psen2, Gm31728, Gm37033, Mir6904, Gm38293, ENSMUSG00000085563, Ephx1,
Cnih4, ENSMUSG00000089429, Srp9, ENSMUSG00000102234, Aida, Brox, Gm37223, Mtarc2, Flvcr1, ENSMUSG00000097845, Ppp2r5a, Hhat, Traf3ip3, Gm38036, Zbtb2, Rmnd1, Dcph1, Ulbp1, Lrp11, 4930598N05Rik, Adgb, Fbxo30, ENSMUSG00000097007, Stx11, Ltv1,
Adat2, Pex3, Hivep2, Cited2, Abracl, Gm48563, Map3k5, Bclaf1, ENSMUSG00000069713, Pde7b, Rps2-ps3, ENSMUSG00000097107, Sgk1, ENSMUSG00000097012, LOC139637970, Vnn3, Enpp1, Arg1, ENSMUSG00000112758, Echdc1, ENSMUSG00000110830, Rwdd1, Gm47485, ENSMUSG00000046463, Rev3l,
Traf3ip2os1, Mfsd4b3-ps, ENSMUSG00000111108, Fig4, Mical1, Cep57l1, Sesn1, ENSMUSG00000111131, Foxo3, Snx3, Mtres1, Crybg1, ENSMUSG00000075162, Ascc3, ENSMUSG00000112766, ENSMUSG00000112843, Asf1a, Man1a, Gm16998, Smpdl3a, P4ha1, Micu1, Dnajb12, ENSMUSG00000077090, Psap,
Unc5b, Sgpl1, Pald1, Tysnd1, Ddx21, Gm47257, Ccar1, Slc25a16, Ctnna3, Gm31763, Jmjd1c, Gm49454, Ado, ENSMUSG00000112619, Rhobtb1, Zwint, Slx9, Sumo3, Gm49325, Ube2g2, Dnmt3l, ENSMUSG00000112662, Pwp2, Trappc10, Agpat3,
Gm47992, ENSMUSG00000064317, Gm47015, Kiss1r, R3hdm4, Arid3a, Tmem259, Arhgap45, Polr2e, Stk11, Cirbp, Fam174c, Ndufs7, Rps15, 2310011J03Rik, Mex3d, Mbd3, Tcf3, Klf16, Mknk2, Mob3a, Izumo4, Gadd45b, Sgta, Pias4,
Eef2, Matk, Apba3, ENSMUSG00000090230, Hmg20b, Mfsd12, Smim44, Gm16104, Gna15, Sirt6, Gm47073, Chst11, Slc41a2, Washc4, Gm37908, Polr3b, ENSMUSG00000097309, Cry1, Prdm4, Fbxo7, ENSMUSG00000097692, Igf1, Dram1, Gas2l3, Slc25a3,
Tmpo, Nedd1, Mir1931, Mir7688, Lta4h, Hal, Cep83, Cep83os, Plxnc1, Cradd, Gm47719, Gm47718, Eea1, ENSMUSG00000094523, Atp2b1, ENSMUSG00000112544, ENSMUSG00000096586, Gm15666, Ccdc59, Mettl25, Nap1l1, Glipr1, Tbc1d15, Tmem19, Thap2,
Zfc3h1, Tspan8, Rab3ip, ENSMUSG00000112627, Mdm2, Rap1b, Dyrk2, Gm33677, Irak3, Hmga2, Gm38289, Gns, Gm48591, Gm35696, Tbk1, Gm35865, Rxylt1, Sros1, Mon2, Slc16a7, ENSMUSG00000098057, Arhgap9, R3hdm2, Lrp1, Stat6,
Ptges3, Rbms2, Rnf41, Smarcc2, Mir8105, Rpl41, Cdk2, Dnajc14, Cd63, Eif4enif1, Patz1, Slc35e4, Tcn2, Pes1, Osm, Mtmr3, Nf2, Thoc5, Ewsr1, Rhbdd3, Xbp1, Polm, Gck, Ddx56, Ogdh,
H2az2, ENSMUSG00000084280, Myo1g, Snora9, Snhg15, Tbrg4, Tns3, Meis1, Sertad2, Aftph, Peli1, Ugp2, Gm12043, Xpo1, Ahsa2, 1700030C12Rik, Gm47279, Pus10, Pex13, Ccdc88a, Asb3, Erlec1, ENSMUSG00000085772, Mpg, Fbxw11,
Dock2, Pank3, Rnf145, Lsm11, Gm16170, Gm12195, Mrnip, Sqstm1, Mgat4b, Ltc4s, Maml1, Hnrnph1, Clk4, Msantd5l, Hnrnpab, Rmnd5b, Sec24a, Ube2b, Gm12204, Ppp2ca, ENSMUSG00000093006, Aff4, Mir7671, Gm17334, Slc22a5,
Lyrm7, Tnip1, Ccdc69, Slc36a2, Atox1, Mfap3, Fam114a2, Galnt10, Faxdc2, Cnot8, Irgm2, Zfp672, Sh3bp5l, 2810021J22Rik, 2310033P09Rik, ENSMUSG00000072898, Arf1, Gid4, Atpaf2, Alkbh5, Mief2, Mir5100, Dhrs7b, Natd1, Gm45605,
Akap10, Pigl, Ubb, ENSMUSG00000087120, Snord49b, Snord49a, 2410006H16Rik, Tvp23b, Pmp22, Pik3r5, Rpl26, Snord118, Fxr2, Senp3, Tnfsf13os, Tnfsf13, Plscr3, Mir6924, Gps2, Dlg4, Asgr2, Gm12311, Mgl2, Clec10a, Slc16a13,
Bacc1, Spag7, Rabep1, Dhx33, Pimreg, Med31, 4930563E22Rik, Ube2g1, Ankfy1, Zzef1, Cyb5d2, ENSMUSG00000105756, Atp2a3, Tsr1, Sgsm2, 1700016P03Rik, Mir212, Mir132, Mir22hg, Slc43a2, Myo1c, Nsrp1, Mir423, Gm10392, Nufip2,
Aldoc, Unc119, Poldip2, Vma12, Lyrm9, ENSMUSG00000085941, Wsb1, Rab11fip4os1, Crlf3, Zfp207, C030013C21Rik, Ccl7, Ccl12, Rad51d, Slfn8, Slfn3, E230016K23Rik, Ccl6, Ccl4, Heatr6, Appbp2, Appbp2os, Ppm1d, Brip1, Brip1os,
Ints2, Rnft1, Rad51c, Tex14, ENSMUSG00000095969, ENSMUSG00000098943, ENSMUSG00000105025, ENSMUSG00000099291, ENSMUSG00000104856, ENSMUSG00000098641, ENSMUSG00000104896, Srsf1, Gm11508, Vezf1, Mrps23, Msi2, C030037D09Rik, Scpep1, Tmem100, Cox11, Stxbp4, Utp18, Mbtd1, Ankrd40, Rsad1,
Abi3, Gngt2, Gm11534, Snf8, Nfe2l1, Mrpl10, Lrrc46, Npepps, Gm11592, ENSMUSG00000085586, ENSMUSG00000093004, Mllt6, Pcgf2, Psmb3, Pip4k2b, Mir8102, Cwc25, Lasp1, Fbxl20, Med1, Cdk12, Stard3, 1700003D09Rik, Mien1, Gm12352,
Cdc6, Rara, Gm12348, Odad4, Dnajc7, Stat5a, Plekhh3, Vps25, Rpl27, Tmem106a, Rdm1, ENSMUSG00000065767, ENSMUSG00000065251, ENSMUSG00000065944, 4930417O22Rik, G6pc3, Hrob, Atxn7l3, Slc25a39, Grn, Gpatch8, Fmnl1, Map3k14, ENSMUSG00000078635, Arhgap27,
ENSMUSG00000085733, Kansl1, Taco1, ENSMUSG00000085255, Limd2, ENSMUSG00000075480, Strada, Tex2, Cep95, Kpna2, Pitpnc1, Psmd12, Mir6932, Prkca, ENSMUSG00000086733, Fam20a, Abca8b, Abca6, Kcnj2, Cog1, Mtnap1, Vcf1, 1700092K14Rik, Rpl38, Gprc5c,
Btf3-ps13, Cd300lb, Cd300c, Cd300c2, Nherf1, Slc38a12, Armc7, Caskin2, Unk, Acox1, Ten1, Septin9, Gm11747, Cbx8, Gaa, Endov, A930037H05Rik, Baiap2, Gm11767, Tepsin, Ndufaf8, Bahcc1, Mrpl12, Slc25a10, ENSMUSG00000086929,
Arhgdia, ENSMUSG00000102881, Mafg, Myadml2, Myadml2os, Aspscr1, Cybc1, Rab10os, Gm26520, Dtnb, ENSMUSG00000077830, ENSMUSG00000112829, Sf3b6, Ubxn2a, 5033421B08Rik, Smc6, Gen1, Rock2, Slc66a3, Nol10, ENSMUSG00000114024, Hpcal1, Gm49326, Gm25821, Adam17,
Gm49586, ENSMUSG00000057160, ENSMUSG00000113669, Rsad2, Rnaseh1, Adi1, Hbp1, Ccdc71l, Gm24922, Atxn7l1, Polr1f, Hdac9, Agmo, Etv1, Dock4, Zfp277, Dnajb9, Mir5627, Pnpla8, Gm47096, G2e3, Strn3, Heatr5a, Gm10465, Sptssa,
ENSMUSG00000096349, Brms1l, Gm22973, Fbxo33, Pole2, Gm47545, Klhdc1, Klhdc2, Arf6, ENSMUSG00000052673, Actr10, Dhrs7, Ppm1a, Slc38a6, Prkch, Rhoj, Ppp2r5e, Zbtb1, Zbtb25, Hspa2, 4930426I24Rik, Plekhg3, Mir5135, Max, Fut8,
ENSMUSG00000112150, Pals1, Atp6v1d, Eif2s1, Vti1b, Cox16, ENSMUSG00000064714, Sipa1l1, Gm48242, Psen1, Acot4, ENSMUSG00000113475, Mideas, Rnf113a2, Isca2, Npc2, Fos, Jdp2, Gm47863, Ttll5, Erg28, ENSMUSG00000091942, Gstz1, Pomt2, Vipas39,
Sptlc2, Gm48873, Foxn3, 1700064M15Rik, Psmc1, Calm1, Gm48381, Gm48585, Ppp4r3a, D130020L05Rik, Atxn3, Cpsf2, Ndufb1, Golga5, Lyset, Moap1, Ubr7, Gm20604, Gon7, Gm28051, Serpina3f, Gm47650, ENSMUSG00000088789, ENSMUSG00000113722, Glrx5,
Vrk1, Ccnk, Setd3, Evl, Yy1, Gm34220, Wars1, Wdr25, Ppp2r5c, Gm19605, Mok, 4921507G05Rik, Zfp839, Traf3, Tnfaip2, Trmt61a, Gm15995, ENSMUSG00000113926, 5033406O09Rik, Atp5mj, Akt1, Cdca4, Btbd6, Brf1, 9230104M06Rik,
ENSMUSG00000104422, Ighv8-4, Ighv8-7, ENSMUSG00000104452, ENSMUSG00000102313, ENSMUSG00000102332, Ighv1-63, ENSMUSG00000106601, ENSMUSG00000091087, Gm5034, ENSMUSG00000094075, ENSMUSG00000096150, Zfp386, ENSMUSG00000093765, Ncapg2, D430020J02Rik, Gdi2, Akr1c13, Klf6, Gm47507, Pitrm1, Wdr37, Gm48374, Larp4b, Gm28155,
Heatr1, Gpr137b, Lyst, Tbce, Rala, ENSMUSG00000113528, Elmo1, Trim27, Zscan12, Zkscan3, H2ac13, H2bc13, H3c10, ENSMUSG00000105014, H4c11, H4c12, Gm11292, H4c9, Abt1, C230035I16Rik, ENSMUSG00000113440, H4c8, Gm11335, H1f4, Hfe,
H1f2, H4c1, H3c1, Ripor2, Gmnn, BC005537, Acot13, Tdp2, ENSMUSG00000113216, E2f3, Uqcrfs1, Dusp22, Exoc2, Gm17083, Gm47065, Gm47150, Cdyl, Gm47732, ENSMUSG00000114732, ENSMUSG00000114800, Rreb1, Riok1, Cage1, Txndc5, ENSMUSG00000114638,
Eef1e1, Pak1ip1, A730081D07Rik, Tmem14c, Smim13, Nedd9, ENSMUSG00000114585, ENSMUSG00000085759, ENSMUSG00000100071, Nol7, Jarid2, Gm34466, ENSMUSG00000089131, Tpmt, Kdm1b, Dek, ENSMUSG00000097375, Ninj1, Iars1, Gm25394, Cks2, Secisbp2, Gadd45g, Syk, ENSMUSG00000080454,
Rnf44, Rgs14, Dok3, B230219D22Rik, Tgfbi, Idnk, Gm48295, Gm47918, Ctla2a, Gm49391, Ercc6l2, Slc35d2, Zfp367, Prxl2c, Ctsl, Zfp87, Gm26965, Fastkd3, Mtrr, Med10, Ice1, Ndufs6, Mrpl36, Pdcd6, Sdha,
Ccdc127, Ell2, ENSMUSG00000114125, Adgrv1, Cetn3, ENSMUSG00000097793, ENSMUSG00000114372, Mef2c, Tmem161b, A230107N01Rik, Serinc5, ENSMUSG00000093106, Gm47216, Lhfpl2, Iqgap2, Hexb, Ankra2, Utp15, Tnpo1, 2310020H05Rik, ENSMUSG00000097828, ENSMUSG00000114282, Naip2, Naip6, Cdk7,
Adamts6, Lrrc70, Plk2, ENSMUSG00000109853, Gm15326, Plpp1, Gm41071, Arl15, Hmgcs1, Zbtb35, Tcstv6a, Pdhb, Oxsm, Gm47794, Rpl15, Nkiras1, Gng2, Saysd1, Dnajc9, Mrps16, Usp54, Sec24c, Plau, Dusp13b, Samd8,
Lrmda, Gm32307, Zmiz1, Gm47920, Mir3075, Ppif, Dennd6a, Appl1, Hesx1, Tasor, Prkcd, Sfmbt1, Stab1, Bap1, Phf7, Sh3bp5, Eaf1, Mettl6, Timm23, Parg, Tspan14, Gm49101, Ptger2, Txndc16, Gpr137c,
Ddhd1, Mir5131, Mapk1ip1l, ENSMUSG00000114977, Fbxo34, Gm49004, Ktn1, Gm49307, Tep1, Gm26782, Klhl33, Gm49342, Pnp, Pnp2, Gm49038, Rnase4, Ang, Rnase6, Slc39a2, Gm16617, Zfp219, Gm49086, Hnrnpc, Supt16, ENSMUSG00000097533,
Or4e2, ENSMUSG00000106481, Oxa1l, Haus4, Mir686, Pabpn1, Cmtm5, Ap1g2, Irf9, Mdp1, Tgm1, Rabggta, Cbln3, Khnyn, Cryl1, Phf11b, Phf11d, Mtmr6, Sacs, Kpna3, 4930556J02Rik, Spryd7, ENSMUSG00000099039, ENSMUSG00000102151, Fdft1,
Gm26225, Zfp395, Nuggc, Trim35, 1700001G11Rik, Mir6539, ENSMUSG00000114621, Egr3, Ccar2, Polr3d, Mir320, ENSMUSG00000115085, Rcbtb2, Lpar6, Rb1, Lcp1, ENSMUSG00000089733, Gm48931, Tpt1, Gm4285, Tsc22d1, Gm30246, Gm49001, Vwa8, Sugt1,
Tdrd3, Commd6, ENSMUSG00000088971, Gm34589, Cln5, Obi1, Ndfip2, Spry2, Mbnl2, Rap2a, Ubac2, ENSMUSG00000102112, Gpr183, Tm9sf2, ENSMUSG00000085615, Tmtc4, Fbxo4, Card6, Gm49095, Lifr, Nipbl, Rai14, 4930556M19Rik, ENSMUSG00000088803, Drosha,
6030458C11Rik, Retreg1, 9430069I07Rik, Rnf19a, ENSMUSG00000115715, Ywhaz, Zfp706, Gm26766, Rrm2b, ENSMUSG00000115249, Ubr5, Azin1, Ebag9, Trps1, Mir1907, Eif3h, Ext1, Taf2, Tmem65, Gm37947, Myc, ENSMUSG00000099295, ENSMUSG00000101167, Asap1, Tmem71,
ENSMUSG00000116289, ENSMUSG00000093387, Chrac1, Ptk2, Gm49066, ENSMUSG00000099958, ENSMUSG00000100880, ENSMUSG00000101132, Gm37042, Gsdmd, Zfp623, Scrib, Parp10, Adck5, Slc39a4, Lrrc24, C030006K11Rik, Rpl8, Zfp647, Myh9, Gm22107, Rac2, Gga1, Sh3bp1, Gm49510,
Nol12, Triobp, Micall1, Gm10863, Pick1, Gm49486, Tmem184b, Josd1, Sun2, Gm16576, Rpl3, ENSMUSG00000105167, Sack1f, Slc25a17, Rbx1, Ep300, ENSMUSG00000103520, ENSMUSG00000080527, Aco2, Phf5a, Xrcc6, Desi1, Srebf2, Smdt1, Naga,
Ndufa6, Poldip3, Rnu12, Cyb5r3, Gm49463, Pacsin2, Tspo, Ttll12, Samm50, Nup50, Atxn10, Lncppara, Tbc1d22a, Plxnb2, Ncaph2, Lmf2, Chkb, ENSMUSG00000079242, Gm44502, Zcrb1, Pphln1, Pus7l, Irak4, Twf1, Slc38a2,
Pced1b, Rapgef3, Pfkm, Senp1, ENSMUSG00000097150, ENSMUSG00000091050, Arf3, Prkag1, Gm49437, ENSMUSG00000116506, Lmbr1l, Gm49449, 4930578M01Rik, Nckap5l, Bcdin3d, Gm16537, Cox14, Gm25897, Larp4, Dip2b, Atf1, ENSMUSG00000084688, Letmd1, ENSMUSG00000097827, Dazap2,
ENSMUSG00000097093, Smagp, Bin2, Galnt6, Fignl2, Acvrl1, Nr4a1, Atg101, Eif4b, Rarg, Prr13, Pcbp2, Map3k12, Tarbp2, Atf7, Zfp385a, Itga5, Pde1b, Zfp263, Hmox2, Gm15835, Cdip1, Ubald1, Mgrn1, Socs1,
Zc3h7a, Rsl1d1, 2610020C07Rik, Mrtfb, Parn, Mpv17l, Pdxdc1, ENSMUSG00000098652, Abcc1, Mapk1, Sdf2l1, Ube2l3, Thap7, Gm49785, P2rx6, Lrrc74b, Med15, Tango2, Comt, A930003A15Rik, ENSMUSG00000099233, Gm49598, Klhl6, Parl, Polr2h,
2510009E07Rik, Tra2b, Etv5, Gm15651, Dgkg, Opa1, Gm26569, Ppp1r2, Ncbp2, Ncbp2as2, Senp5, Pak2, Pcyt1a, Tfrc, Rubcn, Fyttd1, Zfp148, 1700007L15Rik, Parp9, Dtx3l, Fam162a, Mix23, Tmem39a, Arhgap31, B4galt4,
Gm15712, Ccdc191, Qtrt2, Atp6v1a, Rmp64, Atg3, Slc35a5, Nfkbiz, Rpl24, Gm28037, Zbtb11, ENSMUSG00000102101, Trmt10c, Senp7, Tfg, Tbc1d23, Filip1l, Crybg3, Nsun3, Gm9584, Gbe1, Ltn1, Usp16, Cct8, B130034C11Rik,
Urb1, Gm49626, Setd4, Chaf1b, Gm49617, Gm48978, Dyrk1a, Psmg1, Brwd1, ENSMUSG00000117289, C2cd2, Zbtb21, Serac1, Gtf2h5, Rsph3b, Gm49719, ENSMUSG00000023809, Gpr31a, Gm6553, Rsph3a, Gm1604a, Sft2d1, 4930506C21Rik, Gm49987, 4930452A19Rik,
Prkn, Pacrg, Igf2r, ENSMUSG00000089525, ENSMUSG00000116940, Chd1, Zfp54, 9330136K24Rik, Zfp948, 6330415G19Rik, Zfp13, Pkmyt1, Kctd5, Ccnf, Abca3, Rnps1, D330041H03Rik, E4f1, Zfp598, Spsb3, Nubp2, Tmem204, Clcn7, Uqcc4, Rhot2,
Capn15, 1700022N22Rik, Mrpl28, Luc7l, Ergic1, Crebrf, Kifc5b, Phf1, Gm49773, Nudt3, Gm49741, Ilrun, Bltp3a, Taf11, Anks1, Def6, ENSMUSG00000002250, Rpl10a, Gm49889, Fkbp5, Gm49864, Kctd20, ENSMUSG00000117080, Srsf3, Gm16196,
Trp53cor1, Pi16, Fgd2, Zfand3, Gm50019, Wdr4, Gm50103, ENSMUSG00000013562, Pknox1, Sik1, Brd4, Gm26549, Rasal3, Cyp4f16, Cyp4f41-ps, Zfp472, Adamts10, Pram1, Daxx, BC051226, Zbtb22, Tapbp, Gm19412, Rgl2, B3galt4,
ENSMUSG00000092512, AA388235, H2-K1, Ring1, Mir219a-1, Gm26940, Mir219c, Slc39a7, Rxrb, Gm20427, Psmb8, H2-Ob, Btnl2, Pbx2, Rnf5, Agpat1, Ppt2, Gm20460, Gm20461, Nelfe, Skic2, Neu1, Hspa1b, Hspa1l, Hspa1a,
Clic1, Csnk2b, Gpank1, D17H6S53E, Gm20522, Prrc2a, Gm17705, Aif1, Lst1, Atp6v1g2, Nfkbil1, Ddx39b, Gm22589, H2-D1, Vars2, ENSMUSG00000092219, Nrm, Ppp1r18, ENSMUSG00000098716, Mrps18b, Ppp1r10, Abcf1, Gnl1, Prr3, H2-T24,
ENSMUSG00000092317, Trim39, Polr1has, Polr1h, Or5v1, Or5v1b, ENSMUSG00000118642, Gm17080, F630040K05Rik, Vegfa, Polr1c, Yipf3, Abcc10, Srf, Rrp36, Trerf1, Gm20517, Bysl, Med20, Frs3, Gm21981, Trem1, Treml2, Rftn1, Sgo1,
Adgre4, Sh3gl1, Ubxn6, Tnfaip8l1, Plin3, Ptprs, Micos13, Lonp1, Dus3l, Gm49887, Gtf2f1, ENSMUSG00000109739, Dennd1c, Tnfsf9, Gm11110, C3, Vav1, A930002H24Rik, Ankrd12, ENSMUSG00000097154, Gm41611, Myl12b, Lpin2, Emilin2, Spdyaos,
Ypel5, Xdh, Slc30a6, Rasgrp3, Cebpz, Ndufaf7, Rmdn2, Hnrnpll, Galm, Srsf7, Ttc39d, Gm19689, Zfp36l2, Prkce, Gm18832, Pigf, Cript, Socs5, Gm15978, ENSMUSG00000117361, Msh6, Gm4832, Foxn2, Gm6225, Zfp438,
Gm34804, ENSMUSG00000117359, Rab18, Wac, ENSMUSG00000117505, Thoc1, Esco1, Cabyr, Impact, Hrh4, ENSMUSG00000117536, Zfp397, Ino80c, Mocos, Polr2d, Gm26533, Map3k2, ENSMUSG00000089529, Mir6361, Stard4, Epb41l4aos, Gm23639, Fam53c, Ctnna1, Paip2,
Gm50163, Prob1, Sra1, Slc35a4, Apbb3, Hars1, Hars2, ENSMUSG00000065145, Pcdhgc3, Gm29994, Gnpda1, Fgf1, Nr3c1, Yipf5, Gm31019, Lars1, Fem1c, Ap3s1, Atg12, 1700044K03Rik, Dtwd2, Gm16283, Tnfaip8, ENSMUSG00000086600, Csnk1g3,
Prrc1, Dctn4, Synpo, Rps14, Ndst1, Arsi, Hmgxb3, Slc26a2, Csnk1a1, Grpel2, 1500015A07Rik, Napg, Wdr7, Nars1, Nedd4l, Gm37643, Tubb6, 4930546C10Rik, 4930503L19Rik, Stard6, Mex3c, Me2, Acaa2, ENSMUSG00000088689, Gm23119,
Rpl17, Snord58b, Dym, Smad7, Gm20544, Pias2, Epg5, Rbfa, Naa12, Txnl4a, Gm50209, Gm50211, Zfp236, Gm10524, Tshz1, Tesmin, Ppp6r3, 1810055G02Rik, Gm36608, Chka, ENSMUSG00000082848, Aldh3b1, Unc93b1, ENSMUSG00000024869, Nudt8,
4833408A19Rik, Tmem134, Coro1b, Kdm2a, A930001C03Rik, Pcx, Rce1, Rbm14, Gm21992, Dpp3, Slc29a2, Brms1, Rin1, Sf3b2, Gm50203, Fosl1, Mus81, ENSMUSG00000117966, Snx32, Gm31166, Ap5b1, Sipa1, Map3k11, Pcnx3, Gm50315,
Gm16538, Scyl1, Snx15, Atg2a, Map4k2, Sf1, ENSMUSG00000079467, Rasgrp2, Ccdc88b, Prdx5, Trmt112, Gpr137, Bad, Dnajc4, Otub1, Tmem179b, Polr2g, Hnrnpul2, Ttc9c, Gm50139, Ints5, B3gat3, Incenp, Gm50324, Gm50345,
Gm50346, Fth1, Rab3il1, ENSMUSG00000118330, Vps37c, Cd5, A430093F15Rik, Prpf19, Ms4a12, Ms4a1, Gm5692, Ms4a6c, Stx3, Patl1, Gm45116, Gm50348, D030056L22Rik, Anxa1, Zfand5, Gda, Gm50130, 2410080I02Rik, Apba1, Tjp2, Zng1,
Rfx3, D930032P07Rik, Glis3, Cdc37l1, Rcl1, ENSMUSG00000117964, Uhrf2, Cstf2t, 9130016M20Rik, Sgms1, Stambpl1, Pcgf5, ENSMUSG00000087579, Gm38345, Entpd1, Arhgap19, Frat1, Pi4k2a, Marveld1, Pyroxd2, Hps1, Gm16244, Erlin1, Sfxn3, Fbxw4,
4833438C02Rik, Slc68a1, Wbp1l, Calhm2, Gm19557, Slk, Gsto1, ENSMUSG00000092966, Itprip, Mxi1, Smndc1, ENSMUSG00000117768, Pdcd4, Dclre1a, Nhlrc2, Ccdc186, Pdzd8, Dclre1c, Cdnf, Msantd7, Hspa14, Gm23691, Upf2, ENSMUSG00000087485, Celf2,
Atp5f1c, Kin, 8030442B05Rik, Pfkfb3, ENSMUSG00000080801, Trdmt1, Vim, ENSMUSG00000086340, Mir7655, Dnajc1, 4930426L09Rik, Pip4k2a, Yme1l1, Mastl, Psd4, Arrdc1, Pnpla7, Mrpl41, Ndor1, Tmem203, Anapc2, Ssna1, Fut7, C8g, Fbxw5,
Traf2, Edf1, Fcna, Tmem250, Sec16a, 0610009E02Rik, Agpat2, Surf6, Med22, Rpl7a, Gm23969, Cacfd1, Slc2a6, Vav2, Wdr5, Gm25541, Gm13421, Ak8, ENSMUSG00000083115, Urm1, Set, Tbc1d13, Sh3glb2, Dolpp1, Ptpa,
BC005624, Usp20, Fubp3, Nup214, ENSMUSG00000050592, Uck1, Ciz1, Slc25a25, Dpm2, Pip5kl1, ENSMUSG00000075405, St6galnac4, Eng, Sh2d3c, Angptl2, Gm13537, Zbtb43, Phf19, Gm13448, Cntrl, Stom, Ggta1, Dab2ip, ENSMUSG00000087187, Ptgs1,
Rc3h2, Rabgap1, Zbtb26, Zbtb6, Ppp6c, Kynu, Arhgap15, Zeb2, Zeb2os, ENSMUSG00000098566, Rbm43, Tnfaip6, Arl6ip6, Prpf40a, Nr4a2, Ifih1, Gm13616, Bbs5, Ssb, Hat1, Map3k20, Sp3, Atf2, Ift70a2, Itprid2,
Dnajc10, Zc3h15, Gm52948, Timm10, Ssrp1, P2rx3, Mtch2, Madd, Arhgap1, Zfp408, Harbi1, Atg13, Ambra1, Phf21a, Cry2, ENSMUSG00000075020, Ttc17, 2810002D19Rik, Gm10801, Commd9, Cd44, Nat10, Emc7, Arhgap11a, Dph6,
Gm13972, D330050G23Rik, ENSMUSG00000099470, Inafm2, Gm25857, Mapkbp1, Ehd4, Ubr1, Ccndbp1, Mapda, Lcmt2, Eif3j1, ENSMUSG00000104603, B2m, Trim69, Duoxa1, Spata5l1, Cops2, Galk2, Dtwd1, Fam227b, Gabpb1, ENSMUSG00000098024, Usp8, Trpm7,
Ap4e1, Ciao1, Tmem127, Gm52974, Bcl2l11, Mertk, Tmem87b, Zc3h8, AI847159, Gm14029, Slc20a1, Gm56350, Vps16, Pced1a, Spef1, Cdc25b, Mavs, Prnp, Prn, Gm14052, Tmem230, Mcm8, Trmt6, Tmx4, Rrbp1,
Snord17, Kat14, Pet117, Ralgapa2, Xrn2, Thbd, Cd93, Scrt2, Rbck1, Trib3, H13, Bcl2l1, Foxs1, Hck, Tm9sf4, Asxl1, 2500004C02Rik, Mapre1, Cdk5rap1, Raly, 2310005A03Rik, Map1lc3a, Gss, ENSMUSG00000085010, Trpc4ap,
Uqcc1, Ergic3, 6430550D23Rik, Cnbd2, Scand1, Epb41l1, 4930405A21Rik, ENSMUSG00000074629, 5430405H02Rik, Mybl2, Sys1, Gm14302, Gm20458, Pcif1, Zfp335, Zfp335os, Ncoa5, Cd40, Sulf2, ENSMUSG00000085618, ENSMUSG00000088926, Cse1l, Stau1, Znfx1, Zfas1,
Gm25878, ENSMUSG00000098430, B4galt5, Slc9a8, Rnf114, Cebpb, A530013C23Rik, Ptpn1, ENSMUSG00000092849, Adnp, Nfatc2, Zfp64, Stx16, Ctsz, Gid8, Helz2, ENSMUSG00000084033, Rtel1, Zgpat, Arfrp1, Dnajc5, Zc2hc1a, Il7, C230057A21Rik, Gm37647,
ENSMUSG00000088229, C030034L19Rik, Fabp5, Snx16, Ca13, ENSMUSG00000082766, Gm43674, Tbl1xr1, Gm43672, Rpl22l1, ENSMUSG00000103827, Sec62, ENSMUSG00000097786, Dnajc19, Anxa5, 1810062G17Rik, Mir7009, Bltp1, Ankrd50, Slc7a11, Gm37199, Noct, 4930577N17Rik, Elf2, Rab33b,
Gm38160, Setd7, 5031434O11Rik, Mgst2, Gm37170, Rnf13, Tsc22d2, P2ry13, Tiparp, Mir8120, Lekr1, Ccnl1, Gm37305, Mfsd1, Ift80, Smc4, Kpna4, Ppm1l, B3galnt1, Rapgef2, Fnip2, 4930589L23Rik, Ppid, Gask1b, ENSMUSG00000102191,
Plrg1, Tlr2, Tmem131l, Tmem154, Rps3a1, Gm37933, Cd1d1, Fcrl2, Etv3, Mettl25b, Isg20l2, Nes, Bcan, Sema4a, Arhgef2, ENSMUSG00000093390, Khdc4, Gm17146, Msto1, Scamp3, Adam15, Zbtb7b, Cks1b, Shc1, Pygo2,
Pbxip1, Ube2q1, Tpm3, Gm23723, Gm43712, Rab13, Rps27, Crtc2, Dennd4b, S100a2, S100a4, S100a6, S100a8, S100a11, Snx27, Zfp687, ENSMUSG00000085956, Psmd4, Vps72, Tnfaip8l2, Cdc42se1, Mllt11, Cers2, ENSMUSG00000093424, Arnt,
Hmgb1-ps5, Ecm1, Ciart, BC028528, Aph1a, Sf3b4, ENSMUSG00000097204, H2ac21, Gm15444, ENSMUSG00000106431, H2ac18, Gm20634, H4c14, Gm38227, H3c13, ENSMUSG00000094812, Polr3gl, Acp6, Gdap2, Wdr3, Man1a2, ENSMUSG00000106227, Gm42941, Slc22a15, Nras,
Hipk1, Dclre1b, Ap4b1, Gm43064, Rhoc, Mov10, St7l, Capza1, Gm43331, ENSMUSG00000104835, ENSMUSG00000074344, Dram2, Cept1, Ahcyl1, Ampd2, Gm12500, Gnai3, Cyb561d1, Psma5, ENSMUSG00000085102, Sars1, Taf13, Prpf38b, Rnpc3, Dph5,
A930005H10Rik, Rtca, Lrrc39, Agl, Gm29736, Sec24d, Gm43011, Alpk1, Tifa, Elovl6, Gm35986, Rpl34, Gm42997, Cyp2u1, ENSMUSG00000097761, Aimp1, Tbck, Ints12, Gstcd, Tet2, Gm42567, Cisd2, Nfkb1, Slc39a8, Lamtor3,
Gm43689, Metap1, Rap1gds1, Gbp3, Selenof, Hs2st1, Odf2l, Bcl10, 2410004B18Rik, Mcoln2, Spata1, Gng5, Rpf1, Prkacb, Dnajb4, Fubp1, Gm40182, Wls, Lyn, Rps20, Gm24016, Plag1, Chchd7, Gm24337, Asph,
Cfap418, ENSMUSG00000106355, Tmem67, Nbn, Ripk2, Parail, Atp6v0d2, Fbxl4, Map3k7, ENSMUSG00000087049, Ube2j1, 4933421O10Rik, Pnrc1, Rngtt, Gm11934, ENSMUSG00000082649, Smim8, Ndufb6, 4930509K18Rik, Smu1, Ube2r2, ENSMUSG00000096974, Tesk1, Ccdc107, Rmrp,
Clta, Rnf38, Zcchc7, Zbtb5, Tomm5, Dcaf10, Slc25a51, Tgfbr1, ENSMUSG00000098518, Nr4a3, Tex10, Rnf20, Abca1, Lexis1, Mexis, n-R5s185, Rad23b, Ecpas, ENSMUSG00000083979, Ptbp3, ENSMUSG00000046145, Snx30, Rnf183, Alad, ENSMUSG00000088367,
Tle1, Ttc39b, Ccdc171, Bnc2, Haus6, Dennd4c, Cdkn2b, Tusc1, Jun, Junos, Pgm1, E130102H24Rik, Mier1, Dnai4, Slc35d1, Oma1, Acot11, Tmem59, Tceanc2, Yipf1, 4933424M12Rik, Scp2, Zyg11b, Coa7, Tut4,
Orc1, Prpf38a, Txndc12, Btf3l4, Faf1, Cmpk1, Stil, Tal1, Efcab14, Mknk1, Nsun4, ENSMUSG00000028698, Gpbp1l1, Mutyh, Toe1, Dynlt4, Plk3, St3gal3, Ppih, Ppcs, Zmynd12, Foxj3, Frg2f1, Exo5, Zfp69,
Ppt1, Mir6398, ENSMUSG00000087307, Ndufs5, Mtf1, Csf3r, Trappc3, Adprs, 5730409E04Rik, AU040320, Ncdn, Phc2, Rbbp4, Zbtb8os, Iqcc, Ccdc28b, Txlna, Ptp4a2, Gm23845, Epb41, ENSMUSG00000070717, ENSMUSG00000077323, Gm28872, Taf12, Snora16a,
Snhg12, ENSMUSG00000105911, Trnau1ap, Snora73a, Snhg3, Phactr4, Med18, Stx12, Gm13033, Fam76a, Fgr, Wasf2, Tmem222, Nr0b2, Gpn2, Pigv, Arid1a, Rps6ka1, Hmgn2, Cd52, Sh3bgrl3, Zfp593, Maco1, Tmem50a, Rsrp1,
Clic4, Srrm1, Srsf10, Gm13006, Gale, Eloa, Id3, ENSMUSG00000066178, C1qb, Zbtb40, ENSMUSG00000101493, Capzb, Ubr4, Rcc2, Fbxo42, Hspb7, Spen, Ddi2, Dnajc16, Ctrc, 4930455G09Rik, Tnfrsf1b, Agtrap, Ube4b, Ctnnbip1,
Gm24381, Pik3cd, H6pd, Eno1, Rere, Vamp3, Acot7, Icmt, Rpl22, Rer1, Morn1, Ski, Faap20, Ssu72, Mrpl20, Aurkaip1, Plekhn1, Noc2l, Cyp51, Crot, ENSMUSG00000099209, Gm37153, Cd36, Gm29254, Gm42660,
Armc10, Fbxl13, Napepld, Psmc2, Dnajc2, ENSMUSG00000106269, Rint1, Snhg26, Hycc1, Fastk, Abcf2, Chpf2, Nub1, Rheb, 2900005J15Rik, Kmt2c, Gm43611, Lmbr1, ENSMUSG00000097561, Dnajb6, ENSMUSG00000053121, Slc35f6, Mir5625, Ost4, Khk,
Slc5a6, Atraid, Ift172, ENSMUSG00000106950, Zfp512, Gm43660, AI839979, Gm43809, Maea, Uvssa, Fam53a, ENSMUSG00000097271, Tmem129, Tacc3, Gm43457, Grpel1, 2210406O10Rik, Slc2a9, Wdr1, Gm43181, Gm42555, Gm43184, Gm43183, Ncapg, 1600023N17Rik,
Rell1, 5830416I19Rik, Klf3, ENSMUSG00000097640, ENSMUSG00000106205, Tlr6, Lias, Rpl9, Rhoh, Gm22929, Gm43343, 4930425K10Rik, Yipf7, Commd8, Atp10d, Chic2, ENSMUSG00000072852, Polr2b, Noa1, Uba6, Ankrd17, Sdad1, Cxcl10, Scarb2, 2010109A12Rik,
Ccni, Cnot6l, Mrpl1, Antxr2, Gm42759, ENSMUSG00000089809, 5430416N02Rik, ENSMUSG00000098711, ENSMUSG00000098793, Gm42690, Mrps18c, Helq, Gm43511, Gpat3, ENSMUSG00000087611, Arhgap24, Aff1, Hsd17b11, Nudt9, Gm43545, Spp1, Gm42793, Gbp9, Lrrc8d, Mtf2,
Ccdc18, Tmed5, Dr1, Pcgf3, Tmem175, Gak, Idua, Crlf2, Golga3, ENSMUSG00000086247, Ddx51, Noc4l, Ep400, Gm15559, Chek2, Hscb, Tpst2, Ccdc121rt3, ENSMUSG00000104576, Gm43335, Coro1c, Gm42797, Gm42913, Alkbh2, Myo1h,
Tchp, Git2, Ankrd13a, 4930515G01Rik, Sppl3, Mlec, Coq5, ENSMUSG00000094377, ENSMUSG00000096243, Rab35, 1110006O24Rik, Bicdl1, Taok3, Spring1, Rnft2, Gm43275, Drc10, Tpcn1, Oas2, Oas1c, Oas1b, Rpl6, Gm26205, Gm42917, Naa25,
Erp29, Aldh2, Gm42879, Acad12, Atxn2, Arpc3, Rnf34, Gm38102, Setd1b, Gm15747, Gm42907, Diablo, Vps33a, Vps37b, ENSMUSG00000106261, Tmed2, Ddx55, Atp6v0a2, Gm32585, Ubc, Gm10382, Ran, Nipsnap2, Chchd2, Chchd2l2,
Gusb, Asl, Crcp, Ndufa12-ps, Rcc1l, B230377A18Rik, Gtf2ird2, Lat2, Limk1, Abhd11, Bcl7b, Baz1b, Hip1, Styxl1, Mdh2, Ywhag, Rasa4, Lrwd1, Alkbh4, Gm5050, Sh2b2, Cux1, Ift22, Znhit1, Ap1s1

Transcription factor: Smad3 (SMAD family member 3)
